Organism: Homo sapiens
Source: Probes & Drugs

Targets (4):
- TYK2 (tyrosine kinase 2): biochemical pActivity 6.96
- JAK1 (Janus kinase 1): biochemical pActivity 9.0
- JAK2 (Janus kinase 2): biochemical pActivity 7.52
- JAK3 (Janus kinase 3): biochemical pActivity 6.42

Compound: GLPG0634 analogue
